axial spondyloarthropathy
Homo sapiens, Harmonizome dataset GAD Gene-Disease Associations

disease cluster belonging to disease group immune (Genetic Association Database)

Set type: disease
Association: gene-disease associations curated from genetic association studies
Measurement: genetic association by data aggregation from genome-wide association and other genetic association studies

Genes (15):
- HLA-C (major histocompatibility complex, class I, C)
- KIR2DS5 (killer cell immunoglobulin like receptor, two Ig domains and short cytoplasmic tail 5)
- HLA-A (major histocompatibility complex, class I, A)
- KIR2DL5A (killer cell immunoglobulin like receptor, two Ig domains and long cytoplasmic tail 5A)
- KIR2DL1 (killer cell immunoglobulin like receptor, two Ig domains and long cytoplasmic tail 1)
- KIR3DL1 (killer cell immunoglobulin like receptor, three Ig domains and long cytoplasmic tail 1)
- KIR2DL3 (killer cell immunoglobulin like receptor, two Ig domains and long cytoplasmic tail 3)
- KIR3DS1 (killer cell immunoglobulin like receptor, three Ig domains and short cytoplasmic tail 1)
- HLA-B (major histocompatibility complex, class I, B)
- KIR2DS3 (killer cell immunoglobulin like receptor, two Ig domains and short cytoplasmic tail 3)
- KIR2DS2 (killer cell immunoglobulin like receptor, two Ig domains and short cytoplasmic tail 2)
- KIR2DS4 (killer cell immunoglobulin like receptor, two Ig domains and short cytoplasmic tail 4 (gene/pseudogene))
- KIR2DP1 (killer cell immunoglobulin like receptor, two Ig domains pseudogene 1)
- KIR2DL2 (killer cell immunoglobulin like receptor, two Ig domains and long cytoplasmic tail 2)
- KIR2DS1 (killer cell immunoglobulin like receptor, two Ig domains and short cytoplasmic tail 1)
